Gene set: HP_UNUSUAL_PHARYNGITIS
Species: Homo sapiens
Database: MSigDB 2026.2.Hs, Human Phenotype Ontology
Description: Unusual pharyngitis. Increased susceptibility to infection of the pharynx, as manifested by recurrent or severe episodes of pharyngitis. []
Exact source: HP:0020343

Members (11):
ALG12, IRF4, SLC29A3, TNFRSF1A, HLA-B, SH2D1A, PTPN22, XIAP, HLA-DRB1, NFKB2, P4HA2
